Organism: Homo sapiens
Source: MSigDB 2026.2.Hs, Human Phenotype Ontology

Members (78):
PRKN, HLA-B, SDHA, NAB2, RILPL1, MEN1, FGF14, TGFB1, GRK1, ERCC3, POLG, TMEM240, MYO5A, GBA1, DKK1, MT-TS1, MT-TN, ABCB1, KCND3, CACNA1G, DNAJC6, ANO10, SERPINI1, ATXN3, SNCA,
TOP3A, PRNP, ERCC5, RAB3A, NOP56, ATP1A2, ERCC2, RFC4, PTPN22, SCN1A, NFKB2, AIP, MT-TL2, TTR, SYNJ1, SLC2A1, LRRK2, NPTX1, TTC19, SPTBN2, ERCC4, ADPRS, UCHL1, EIF4G1, MAPT,
SCN4A, MT-TL1, PODXL, PRRT2, SH3TC2, TPP1, NF2, STAT6, DARS2, KCNA1, CDH23, SLC1A3, GIGYF2, SAMD9L, VPS13C, SAG, TYMP, PARK7, HLA-DQB1, RTN2, PINK1, HTRA2, P4HA2, VPS35, MGME1,
CACNA1A, DNAJC13, HLA-DRB1

Gene set: HP_ABNORMALITY_OF_BINOCULAR_VISION
Abnormality of binocular vision. An abnormality of binocular vision, that is of the ability to synthesize the visual inputs from both eyes to a single image with perception of depth. [HPO_CONTRIBUTOR:DDD_ncarter]
Exact source: HP:0011514
